# 17720243-Table1B

Organism: Homo sapiens
Source: Harmonizome dataset GeneSigDB Published Gene Signatures
Set type: PubMedID
Association: gene-PubMedID associations by PubMedID of publication reporting gene signature
Measurement: association by data aggregation

Genes (44):
ABI1, ACO2, ALAS2, AMPD3, ARHGEF6, BEX3, CD79A, CXCR4, CYCS, DDB1, EPB41L2, GDI2, GNG10, HCLS1, HIF1A, HIPK1, HNRNPU, IL2RG, ITM2C, JUND, KCNH2, LIG1, MCF2, MCM3, MYH10,
OGT, PHF3, PPP1CA, PTDSS1, PTK2B, PTMA, PTP4A2, RAB5A, RALB, RBBP4, RCC1, RCN2, RPIA, SELL, SERPINB6, SRF, TFDP1, TNFAIP3, TPD52

Study: PMID:17720243
Link: http://genesigdb.org/genesigdb/signaturedetail.jsp?signatureId=17720243-Table1B
